microRNA set: MS4A3
Species: Homo sapiens
Database: miEAA, miRTarBase mature

microRNAs (1):
hsa-miR-150-5p
